Persistence of hemoglobin F
Homo sapiens, DisGeNET, all sources

UMLS: C0239941
Class: Finding

Score 0.1 to 0.3 (9):
HBB, HBG1, HBG2, RPL5, RPS24, SRP54, KLF1, SBDS, DNAJC21
